Organism: Homo sapiens
Source: Enrichr library lncHUB lncRNA Co-Expression
Set type: genes whose expression correlates most with the named gene across public RNA-seq samples
Resource: https://amp.pharm.mssm.edu/lnchub/

Genes (100):
AKR1E2, ALDH1L2, AP4S1, ARHGEF33, ASCC2, B4GALT4, BAZ1A, BOLA1, BRMS1L, CAPN2, CCDC190, CDK2AP1, COCH, CSTL1, CXCL17, DCST1, DDIAS, DDX11, DEFB130A, EAPP, EED, EIF4E1B, EZH2, FAM111B, FAM177A1,
FAM227A, FBXO33, GEMIN2, GMNC, GSPT1, HAUS4, HEATR5A, HECTD1, HNRNPF, IDO1, IFT25, INTS5, IQGAP3, ITPRID1, KCNS3, LIMK2, LYLDT1, MAJIN, MCIDAS, MCM3, MEI1, MFSD6L, MIA2, MIPOL1, MORC2,
MRE11, NASP, NFKBIA, NFKBIZ, NKX2-8, NOMO1, NOS2, NUBP1, OR11H6, PAX9, PCF11, PCP4L1, PFN3, PLEKHG7, PNN, PPP2R3C, PRORP, PSMA6, RAD54L, RALGAPA1, RMI2, SBNO1, SIX4, SLC25A21, SLC28A2,
SLC52A1, SLFN13, SMC1B, SNX6, SPTSSA, SRP54, STAT2, STK38, STRN3, TACSTD2, TAF7L, TCP11, TFAP2D, TIMELESS, TNIP3, TRAPPC6B, TRIM48, TXNDC17, UNG, WDR97, WFDC3, XRCC3, YBX2, ZDHHC9, ZNF541

Gene list: LINC01740
